Disease: progressive familial intrahepatic cholestasis 1
Species: Rattus norvegicus
Database: Rat Genome Database disease ontology annotations
Description: A progressive familial intrahepatic cholestasis characterized by autosomal recessive inheritance that has material basis in mutation in the ATP8B1 gene on chromosome 18q21.
Identifier: DOID:0070226
Synonyms: Byler's disease; Byler disease; fatal intrahepatic cholestasis; FIC1 deficiency; PFIC1; progressive familial intrahepatic cholestasis
Parent terms: is a autosomal recessive disease; is a progressive familial intrahepatic cholestasis
Evidence codes: ISO sequence orthology

Genes annotated directly (3):
- Atp8b1 (ATPase phospholipid transporting 8B1): ISO from CTD; ISO from OMIM; ISO from ClinVar PMID:15239083
- Abcb4 (ATP binding cassette subfamily B member 4): ISO from ClinVar PMID:17726488; ISO from CTD PMID:21056966
- Abcb11 (ATP binding cassette subfamily B member 11): ISO from CTD PMID:21056966
